Organism: Mus musculus
Source: miEAA, GO Annotations indirect mature

microRNAs (7):
- mmu-miR-1968-5p
- mmu-miR-3102-3p
- mmu-miR-5135
- mmu-miR-136-5p
- mmu-miR-7b-5p
- mmu-miR-132-3p
- mmu-miR-9-5p

microRNA set: negative regulation of establishment of protein localization to mitochondrion (GO:1903748)
